Organism: Caenorhabditis elegans
Source: WormBase anatomy annotations

Genes expressed here (5):
- fkh-2 (Forkhead box protein fkh-2): WBPaper00004461
- hlh-1 (Myoblast determination protein 1 homolog): WBPaper00002044
- unc-130 (Forkhead box protein unc-130): WBPaper00040986
- pha-1 (F-box domain-containing protein;FTH domain-containing protein): WBPaper00002047
- pes-1 (Forkhead box protein pes-1): WBPaper00001926

Structure: Daapa
Embryonic cell of pedigree Daapa.
Identifier: WBbt:0006381
Parent terms: is a body wall muscle cell from D lineage; is a embryonic cell; is a VML muscle
